GO term: cell migration in diencephalon
Species: Xenopus laevis
Database: Gene Ontology annotations
Description: The orderly movement of a cell that will reside in the diencephalon.
Identifier: GO:0061381
Parent terms: is a forebrain cell migration; part of diencephalon development
Aspect: biological process
Evidence codes: ISS sequence or structural similarity

Genes annotated directly (1):
- foxb1.S (forkhead box B1 S homeolog): acts upstream of or within, ISS
